Organism: Homo sapiens
Source: Harmonizome dataset TargetScan Predicted Nonconserved microRNA Targets
Set type: microRNA
Association: target gene-microRNA associations predicted using nonconserved miRNA seed sequences
Measurement: association by computational motif search

Genes (426):
ZNF684, PCDHB12, GPR171, GNB5, CCDC186, TAGAP, CXCL9, TMPRSS11BNL, SMLR1, PIP4P2, CCNL2, CYP3A43, CYP7B1, SEPHS1, WBP2NL, MMUT, C17orf78, SNAP23, KLRF1, SLC6A15, APC, RNF32, KLHDC9, CSNK1G1, KHNYN,
GUCY1A1, KLRC2, RINL, CLEC2A, THAP10, DKK3, THTPA, CEMIP, AGR3, CLC, NPFFR2, PRUNE1, ATP4B, TOP3B, MBD4, SNTN, GRM5, SLC23A1, FMO3, GPRC5A, KLRC1, NTN4, SLC25A24, PTPRC, KDM5B,
PAQR5, CLTRN, CLEC2B, SEPTIN6, MFF, DCP1A, ECHDC2, NIPSNAP3A, CD22, NLRP11, SH3YL1, DDX19A, RAB23, DDX19B, DSEL, PTCHD4, FAM120C, TWF1, PRKG1, ATG10, CKAP2L, POLR2D, DYNAP, KRT32, RGS6,
GABRR1, CCDC180, TSPAN7, MYPN, RNGTT, ZNF626, MCM9, CLK2, LYRM4, SELE, PLA2G4E, TRMT9B, BIRC6, DTWD1, VEZF1, ARFGEF3, RBM12B, ATP6V1C2, NAP1L3, SMARCA5, FAAP20, OSER1, KCNMB2, TSPAN1, UFL1,
TYW3, TMEM217, ZNF155, ZNHIT3, HNRNPLL, XYLB, ZNF43, PTS, RAB32, VPS13C, ASCC3, ASB17, MILR1, CDK17, SMAD7, ACO1, NAT9, RHOU, ZNF483, CDK1, SLC22A13, NR4A2, PLEKHN1, ZNF830, TRAM1,
AGPAT5, SPTLC1, AFAP1, BKGD, RPL36A, ASPN, PDE4DIP, TRIM43, RASA1, CSTF2, CCDC62, ASPH, HAO1, ZNF75D, C5orf24, TMEM214, MARCHF2, NFS1, PRG4, ATP2B2, ORC4, TMEM260, DIPK1B, TRIM43B, HOOK3,
ADPRHL1, SHOC2, IFNA2, ERMP1, IPO11, CTAGE1, EFEMP1, KCNJ2, AOPEP, LMO2, YAF2, KRTAP5-8, WDR48, SASH1, KRT38, CCDC39, NKTR, PER3, CHTF8, ACAA1, DIP2A, BIN3, MRPL16, LRP2BP, SYS1,
PTHLH, KCNG3, GPR18, PPFIBP1, TRIM27, TTLL5, PWP2, IL1RAP, ZNF277, ALKBH3, ZNF675, GON7, PGGT1B, SHCBP1, ARHGEF19, FLJ44635, NOS2, SNX21, ITGB8, UQCR10, ZNF264, ZNF831, CDC50A, KREMEN1, EGFR,
CCDC167, RAB7A, MRPL11, MMP12, ESR2, CEP170, SIPA1L2, FBXO32, KAT6B, IQCH, VPS16, GSPT1, TMPRSS2, ANKRA2, DZIP1L, OR12D3, PRSS35, CHL1, SIRPB1, ZNF71, DTD2, CBLIF, SLC25A34, FUS, MRPL43,
DNAJB14, SEMA3A, LHFPL5, RPS6KB1, FGG, MXRA5, HUS1, PHF23, PHIP, BMPR1A, SEC61A2, FUT8, CYP19A1, STK32B, CHD2, PLAGL1, ADHFE1, AARS2, CD93, TSHR, TBX3, PRLHR, CDC23, SUZ12, PDIA4,
ARHGAP6, ZBTB14, PTPRO, HEY2, MEP1A, TIRAP, ZNF607, CLU, CLEC6A, NPHP3, TNPO1, HIVEP1, FAM3A, RNF213, ASB14, LSMEM1, NET1, GPNMB, PCGF3, WBP4, KMT5B, HSD17B3, ERCC6L2, KCNMA1, CMPK1,
RADX, DDX55, EPHA3, HNRNPA3, MRPL30, SS18L1, TIMM23, PRKCI, GOLGA7, NMUR2, SPAG9, SULT1C2, AKR1D1, PTTG1IP, TRIB2, CACNA2D4, PUS7, DSN1, NUDT4, CXCL8, KLHDC8A, EIF5AL1, RDH11, ASB4, GPM6B,
SENP7, ZNF74, MPV17L, MAGEE2, FYTTD1, MAP3K13, EPB41L3, DHRS12, ADRA1A, STX17, RAB40C, CTNND1, ARMH3, ASB5, PLEKHS1, LY6E, C5AR1, BAG5, ZNF398, VCPKMT, RNASE7, DBT, TGFBR2, WWC3, ENPP1,
NPVF, NIBAN3, TTYH3, EPHA6, TTC12, PDS5A, TMEM232, VASH1, ENY2, AKIRIN2, FYCO1, CDH10, PKP4, PNPLA1, SLC39A11, HSDL1, SPIRE2, FNDC3B, VPS45, PCYOX1, CYP4V2, PRSS46P, OR13A1, XRCC5, LGALS8,
CCDC142, LPCAT2, VPS4B, GUCA2A, IGF2BP1, FAM184B, BTBD3, ICA1L, STK17B, SH3RF1, DEXI, ADD2, BLTP3A, TMPRSS11E, GPRIN3, TRAF3IP2, HYCC2, LOC100129636, CYP4X1, RPS23, PBLD, HELZ, ATP8B4, TUSC1, SGPP1,
ST6GALNAC3, ZNF331, SMCR8, ERLIN1, GLYAT, SOX7, WDR72, CFAP184, RPL10, ARFGEF1, INSC, C18orf63, NPAS3, ZNF460, DGKE, TIMM8A, LANCL1, RNF150, TBX18, ADGRE2, TP53RK, ASAH1, KCNQ4, DMTF1, MTRNR2L7,
CD8B, TXK, CDC7, RAG1, OAS1, GUCY2F, MOSMO, MARS2, ZSWIM7, TBC1D14, CYS1, FN1, CABP5, SCARB2, PCDH17, CHMP5, ZNF33A, PELI2, LVRN, MTMR2, APRG1, SMAP1, PID1, UBASH3A, GDA,
ZNF681

Gene list: hsa-miR-3616-5p
Link: http://www.targetscan.org/cgi-bin/targetscan/vert_70/targetscan.cgi?mirg=hsa-miR-3616-5p
